Gene list: parenchyma of thyroid gland
Species: Homo sapiens
Database: Harmonizome dataset TISSUES Text-mining Tissue Protein Expression Evidence Scores
Description: The basic cellular tissue comprising the thyroid gland, organized as follicles. (BRENDA Tissue and Enzyme Source Ontology, BTO_0004579)
Set type: tissue
Association: protein-tissue associations from automated text-mining of biomedical literature
Measurement: association by text-mining

Genes (32):
TG, NIBAN1, CALCA, MUC15, STT3A, LGALS3, KRT19, TPO, CHST14, ENO2, SMAD6, ARG2, SERPINB3, GREM2, PTH, SLC5A7, SLC5A8, SST, HLA-DMA, RASSF1, CHGA, GHRL, SYP, SMAD7, PTGIR,
TBX1, DDIT3, SLC2A2, DES, MGP, TGFBR2, KRT5
